# OVOL1 (ovo like transcriptional repressor 1)

Organism: Homo sapiens
Source: ChIP-Atlas target genes
Method: ChIP-seq peaks within 5 kb of the transcription start site, averaged over public experiments; at most 1,000 genes are listed

Genes ranked by mean peak score (1000):
D2HGDH, AP1M1, ZNF576, IRGQ, LPCAT3, STARD10, MAZ, POT1, SRGAP2, RUMY1, CBLL1, ZEB1, DCAF7, TRIM54, SLC30A3, DNAJC5G, EID2B, LIX1L, AHNAK2, PIM2, CARD8, MTCL2, ZNF76, CALM2, STK16,
GLB1L, UBE2S, KLRC2, ZNF394, ZKSCAN5, PPAT, PAICS, RUMY3, COMT, SRGAP2B, RUMY4, TIMM21, FBXO15, DHH, SRGAP2C, RUMY2, SETD3, CCNK, RRM2B, WDR35, PRPF19, COX14, RIC8B, TTBK2, SACS,
ZNF787, ZNF420, RPL36AL, MGAT2, OVOL2, ID1, PKDCC, TUBGCP6, SEC62, ANP32E, GRWD1, IMPA1, MTRFR, PDRG1, PDXP, SLC9A5, FHOD1, PNPT1, SAE1, RBM15, ZKSCAN8, METTL17, ST3GAL3, CFAP418, NSUN3,
DHFR2, SMPD4, MZT2B, HSPA13, CRY1, SDCCAG8, CEP170, P3H1, CYSTM1, TSKS, AP2A1, PRSS22, ZNF101, ATP13A1, H3C12, H2BC17, H2AC17, UHRF2, POM121C, AAAS, ZBTB20, TMED9, NFATC4, MZT2A, HSPA1L,
HSPA1A, VIM, HDGFL2, DCLRE1B, AP4B1, RAB36, CTDSPL2, FURIN, ZNF546, SLC44A2, POM121, MARVELD3, LOC100289561, IREB2, TEX14, RAD51C, SNX1, CIAO2A, CTPS1, AMN1, RPRD2, ZFPL1, CATSPERH, TAF1B, CDCA5,
PVRIG, HMGB2, MEX3B, NMT1, DCAKD, C1orf105, NUDCD1, POLE3, C9orf43, ATF2, DPY19L1, FXR1, NFATC2, MED25, FUZ, PDZD8, WASF1, CDC40, GSTP1, WDR93, PEX11A, NCOA3, SNRPG, PLA2G4C, NAPB,
NRM, SCAF1, RRAS, PPP6R3, TDRD7, POLG2, NUP62, IL4I1, ATF5, DYRK3, HYCC1, CPEB1, ARFGEF2, TSN, SLC26A2, CDK5RAP2, ZCCHC24, MRFAP1, COPS3, UBA1, CSPP1, COPS5, ALG10, PHKA2, CREB3L3,
SMIM35, ZMYND8, LMNB1, TMEM263, PHLDB1, MED11, LRRC8A, KYAT1, YWHAH, ARL4A, ZNF433, RFC4, TTC32, PIK3R2, MXD4, DEMA1, GTF2H4, SH3KBP1, MRPL28, NPAS4, ADRB2, MESP1, PPM1E, HNRNPH1, ZNF346,
WDR74, SRSF1, AP2A2, TIMM9, KIAA0586, CNPY2, ZC3H6, ZNF451, YPEL2, BICDL1, GBE1, PCIF1, XRCC5, CCDC88A, IKBIP, APAF1, TMEM91, B9D2, HERC5, TIGD5, EEF1D, SNAPC1, STT3B, OVOL1, POLK,
CERT1, HOXB4, HOXB3, PTAR1, SNAI2, RGL1, ARPC5, PPM1D, GOLGA8B, CLASP1, CA14, GOLIM4, DSTN, BFSP1, KRT3, ADSL, MICA, ITPR1, HYLS1, SNRPC, RBM33, MICB, PARP1, DMWD, MARCHF7,
ZNF319, USB1, IQGAP2, KIAA1586, ZSCAN9, ZNF335, IFIT1, GCHFR, GPN3, FAM216A, MED28, ZSCAN20, FNDC3A, USP32, TIPARP, PIBF1, DIS3, EPHX1, EPB41L2, MBD4, IFT122, RGL2, ATF1, SHMT2, PDE4DIP,
VAMP1, ZNF669, ACRBP, C10orf67, CERS2, ADARB1, RAD23A, MMACHC, CCDC163, SH2B3, SETD1A, CWF19L1, NPAS1, CENPF, POLR2J2, CNOT8, UIMC1, BUB3, SDAD1, PRDX3, SPINDOC, SDF2L1, ALG10B, TTLL1, SAC3D1,
TAFA2, TESC, TLCD5, ZCRB1, PPHLN1, HIP1, USP36, C5orf15, NEO1, ANKRD39, CCZ1, NT5DC3, CRB1, CHAC2, ARHGAP35, RECQL, GOLT1B, HM13, CPLX2, GNE, B9D1, RTF2, PPP1R3C, BCAS4, HIBCH,
SH3BGR, LCA5L, BMP7, ARSB, RMND1, DCPH1, TGFA, ZNF565, ZNF146, CENPI, CEP70, ZNF764, WDFY2, OR2J3, NUP35, GLRX5, TTC28, EDN3, PLEKHH2, AP5B1, C1QTNF6, ZBTB48, PACSIN2, CAMK2G, ZDHHC17,
ORAI3, FBXO31, SRRT, HTR1B, CDC27, NXNL2, MUS81, CFL1, GRB10, ECH1, OAZ3, MRPL9, IQSEC3, TAF6L, PIN1, MSANTD3, SYCE2, MBTPS1, POLDIP3, COQ2, CCNDBP1, LYST, SUOX, RNF166, CTU2,
RAP1B, TCAF2, TCERG1, NOLC1, METTL1, EEF1AKMT3, ZNF225, BUB1B, UNC13D, CEP15, SELENOM, TGIF1, ZMAT1, KHDC4, LIN7A, OTUD7B, TFPT, PRPF31, INTS4, CYB561, FSD1L, DEGS1, SMIM10L1, PRH1-TAS2R14, LOC730098,
CCL27, SPC24, RHBDD2, TRIM37, SAFB2, SAFB, LTBP3, FADD, STRADA, PES1, ATR, EEF2K, MCM3, ZNF483, GNB1, BZW2, ANKMY2, CSNK1G2, LY6E, TAGLN2, CELF1, AP3B1, SPRING1, RNFT2, MRPS14,
TYW2, CTR9, RHOC, HTRA2, DQX1, DUX4, RNF19A, CALM1, ITPRIP, WDR97, MAF1, UBE3C, TPM1, SCML4, PPWD1, MAD2L1, CENPK, ARNT, TDRKH, KBTBD6, BANP, RCSD1, EIF1AD, BANF1, CCNG1,
SHLD2, GLUD1, OSGEP, APEX1, SIRT4, HTR5A, LEPROT, LEPR, SLC11A2, NKAIN4, LRRC37A3, SF1, RUBCNL, MTRNR2L1, SEC22C, RFESD, NKTR, SLC39A9, ERH, DGAT1, DDX18, ANXA6, GNAI2, SOAT1, SLC25A24,
DIP2C, SLCO3A1, JADE1, WIZ, H1-10, ARHGAP40, CSTF2T, NBEA, CD55, SVBP, PIP4K2A, ERMAP, CNPY3, ZNF775, CD82, SNX17, EIF2B4, H2AZ2, BCAS1, RSL1D1, GFOD2, TPRG1L, RBBP8NL, ZNF570, ZNF569,
ST3GAL1, ANKRD26, PARG, LSM14A, THEM4, LRRC23, GIT2, ANKRD13A, DSTYK, ERICH6, C1orf174, H2BC15, H2AC15, ISL2, LAMA3, ATP8B2, AQP10, ARPC1A, TIMM23, DPP6, NPAT, ATM, CKS2, KATNAL1, ZNF599,
FUS, CEP112, SPRED2, COMMD1, CCT4, DDX42, CCDC47, HEATR6, ZNF432, PAF1, GRIK4, PTGES3, SEPTIN2, HDLBP, MIA2, SLMAP, FCHSD2, NUCB2, DST, GABRR3, ZRANB3, R3HDM1, NIPBL, SYBU, PGM2L1,
STK10, ZC3H3, AMD1, TLE3, AP2B1, MIB1, TBL2, RBBP8, TTLL5, ERG28, TAF6, CNPY4, YY1, PWWP2A, SNX30, SHISA5, SNRPE, FANCA, ARL13B, CEP135, MSH6, MVB12A, FBXO5, DCBLD2, SGK3,
AXL, RB1, WDR62, THAP8, RAVER1, NEK1, CPSF6, LTBP4, TRA2B, DNAJB5, ITGA6, RBM25, OXSR1, IFT52, HPS3, BRIP1, TUBA1B, OSGIN2, KBTBD7, SMARCD1, SLC7A6, U2AF2, SPG11, VMAC, VEZF1,
NDUFA11, EXOSC3, GGCT, NAV2, FAM193A, PTGES2, PRRC2A, AIF1, ELF2, NUP155, NGLY1, ARMC2, TBP, PSMB1, TTI2, ENTPD4, SS18L2, PLCXD2, ATF7IP, SNX24, SLC25A32, DCAF13, HLTF, SLC9B2, NOM1,
DHX32, ELFN2, UPK3BL1, ZBTB5, DUSP10, ALDH3B2, CDK19, TPD52L2, SLC12A7, SEL1L2, MACROD2, ACBD7, ABHD16B, COXFA4, FLYWCH1, GET1-SH3BGR, GET1, MSRB3, AP4E1, ERLN, CAD, ATRAID, ABCD3, ZNF182, SPACA5B,
SPACA5, CCP110, WRNIP1, MYLK4, PPP6R1, SNX11, MTAP, CYP46A1, PEX5, NDUFA2, IK, GTF2H2C_2, IKBKG, TOE1, MZF1, MUTYH, ATP8B3, UBXN2B, SLC1A5, NXT1, TMEM205, RAB3D, CCDC159, RFLNA, OSGIN1,
IRX5, CRNDE, NUCKS1, RASSF1, NME7, BLZF1, SLC16A1, H3C6, PSMG1, SLC60A2, FAM161A, UCHL5, RO60, LYRM1, DCUN1D3, EIF4B, HMGCLL1, SEPHS2, ANKRD36C, QTRT2, CCDC191, RABL3, GTF2E1, ELK4, ZBTB33,
MTFR1, RAB29, FAM76B, CEP57, STK35, HAUS6, STOM, NCAPG, INSYN2A, TTC14, PHF12, SPPL2A, RCBTB1, MTMR9, PPM1G, TNRC6B, RAB30, CYP27B1, CSAD, GTF2H2, LUC7L2, TMEM107, BLOC1S2, ALKBH5, ZNF680,
SRI, P4HA3, IRF1, TRIM27, PLA2G1B, ZC3HC1, ANXA2R, SPTBN1, HNRNPR, POGZ, PPOX, GTF2H2C, XPR1, RNF43, EPHB3, BLTP3B, PPP6C, PMS1, ORMDL1, FRG2C, PPP1R2, CYP20A1, STRN3, AP4S1, ATXN3L,
PARP15, KAAG1, DCDC2, HK1, COL5A1, BMERB1, MTIF3, HADHB, HADHA, SKIC2, PDPR, NELFE, DFFB, CEP104, CCNYL1, SIX5, NFASC, GPR135, U2SURP, BARHL1, RPS5, ERLIN1, TCEA2, OSBPL9, THAP6,
SCYL3, KRI1, CDKN2D, TEPSIN, NDUFAF8, MAMSTR, SLC25A51, ZNF592, NAPA, VHL, RNF113A, NDUFA1, SAV1, TXNRD2, CUL4B, VKORC1, MEST, INKA1, CDHR4, PCNX1, CCNL1, KCNAB2, IGBP1, ANO6, YWHAE,
TRPM7, PRICKLE2, TTL, RPS16, WDR89, WDR45B, TRIM24, MLH1, EPM2AIP1, ANKRD18A, CEP164, SULF2, ZNF398, CUTC, COX15, APLP1, ZNF318, S100A10, APPBP2, PLAU, PTPN12, EPB42, LOC390877, GTF2F1, GNPAT,
FSAF1, OGDH, CEP55, CDC25B, EID1, TXNDC11, NR4A1, S100A8, MFGE8, MEMO1, CHAMP1, PPP1CB, DEPDC1B, CNTRL, SNAPC4, ELAVL3, POFUT4, STX4, PRPS1, PHF20, STOX1, VMA21, TMX4, ARHGAP11A-SCG5, ARHGAP11A,
UGGT2, ZNF428, HIC2, TCHH, ZBTB9, OSR1, IDH1, CYB5B, ZSCAN31, TEX9, KRT5, CEP83, ZNF33A, SF3B3, COPS7A, COG4, KLHL15, HOXA10, CHAD, PPARGC1B, PHF7, BAP1, ZFX, RASSF8, POC5,
ARID4A, PSMD6, MMP16, MAP3K2, CCDC80, TXNRD1, OTUD6B, RFX2, KDM7A, ZNF555, SPAG4, LARP1B, CCNT2, CD37, FUT8, DLX5, SRP54, ZCWPW2, PHACTR4, LRCH4, FBXO24, AZI2, ANKRD36, CTNS, CBL,
ZFP69B, ATP5MC2, MATR3, RCE1, NDUFAF3, DALRD3, TXNDC17, TMEM208, OPA3, FBXL9P, KIAA0753, PRDM10, MECP2, BTBD1, DLC1, TMEM95, KCTD11, ENO1, SMARCD2, NFKB2, CRYGS, CERK, GDPGP1, CIB1, DPP8,
UPK3BL2, KRTAP3-1, SGMS1, RAD51AP1, GNL2, FERRY3, TRIP13, RRP1B, INTS7, HSF2BP, GRM8, DTL, BRD9, MRPL22, GEMIN5, SRSF10, RBL2, CEP85, LGALS3, ESR1, ZNF337, MARCHF8, CYP26B1, ALDH3A2, PPME1,
C2CD3, PDGFRA, LRRC42, IFT25, DHRS4L1, ANAPC7, UBE2L3, RIMBP3C, RIMBP3B, GREB1, SLX4, KLRC3, EIF3D, CYRIB, ADGRL1, OCLN, H2BC4, H2AC6, FCHO2, ARRDC3, DENND5A, STAP2, MPND, NARF, ANXA7,
TMBIM4, STC2, DHX16, LPCAT1, BIRC6, SORBS1, SRP19, TMEM14A, PPP1R3B, SYTL2, CHD6, AARSD1, HES7, ALOXE3, NEU1, SLC25A25, SHF, NUP42, PARP11, ZDHHC7, GRPEL2, SLC1A4, LOC102723996, ICOSLG, TSPAN19
